negative regulation of hippo signaling
Sus scrofa, Gene Ontology annotations

Any process that stops, prevents, or reduces the frequency, rate or extent of hippo signaling.

Identifier: GO:0035331
Synonyms: negative regulation of hippo signaling pathway
Parent terms: is a regulation of hippo signaling; is a negative regulation of intracellular signal transduction
Regulates: negatively regulates hippo signaling
Aspect: biological process
Evidence codes: IBA biological aspect of ancestor; IEA electronic annotation; ISS sequence or structural similarity

Genes annotated directly (4):
- PPP2CA (protein phosphatase 2 catalytic subunit alpha): involved in, ISS; IEA
- PPP2R1A (protein phosphatase 2 scaffold subunit Aalpha): involved in, IEA; ISS
- STRIP2 (striatin interacting protein 2): involved in, IBA
- STRN4 (striatin 4): involved in, IBA

Genes annotated directly: involved in, IEA (12):
WWC1, CIT, YAP1, MARK3, MAPK14, VCP, SHANK2, SIKE1, WWC2, SRC, WWC3, MAP2K3

Genes annotated directly: involved in, IBA; IEA (4):
DLG5, LIMD1, STRIP1, WTIP
